# FOXM1 (forkhead box M1)

Organism: Homo sapiens
Source: ChEA3 tissue library, ovary
Content: genes co-expressed with the factor in samples of this tissue

Co-expressed genes (300):
PLK1, CDC20, EIF5A, KIF2C, SSRP1, CDCA8, CDCA5, PA2G4, TCOF1, NCAPD2, PHF19, PRMT5, RPA1, NUDC, PRC1, PTBP1, TPX2, ZWINT, YBX1, RAD51, TEX261, KIF20A, TUBA1C, MRPL37, SENP3,
HNRNPAB, CS, SMARCD1, TEAD4, CCDC86, SIGMAR1, MCM10, TRIP13, NCAPG2, HNRNPUL1, DHFR, TROAP, WDR5, TYMS, PPM1G, TK1, RACGAP1, PFN1, PXN, FEN1, PSME3, CCNB1, GAPDH, RRM2, SRP68,
SF3B4, KIF18B, HMGA1, GINS2, CDC6, TUBA1B, RUVBL2, RRS1, PKMYT1, RP11-73M18.2, HDGF, MRTO4, CDC45, CCNA2, ENTR1, MRPS2, CDK2, CENPO, TUBG1, DDX56, AURKA, BUB1, DHX33, RP13-685P2.7, GTSE1,
SAE1, SHCBP1, PPIA, HNRNPM, KNSTRN, PPRC1, TUBB, SNRPA, RCC1, PELP1, PRPS1, CDC25A, PPIAP29, SPAG5, MCIDAS, MRPL12, ATAD3A, TOMM40, HNRNPA1, RFC4, PRPF8, CDT1, EIF3J, MCM4, CCNB2,
WRAP53, CTPS1, YKT6, TUBB4B, NPM1, NUSAP1, FOSL1, LMNB1, CCT7, RAB1B, PRR11, CTDNEP1, CDC25C, EBNA1BP2, HROB, AKT1S1, SUPT16H, WBP11, SRM, POLDIP2, CENPA, RECQL4, RP11-573D15.1, SGTA, GRWD1,
UCK2, PSMC3IP, ADM5, MLF2, STIP1, BAG6, HJURP, DAZAP1, CHRAC1, MCM3, SLC25A3, MYBL2, POLR1E, C9orf40, KPNA2, TSR1, KHSRP, NCS1, FANCI, UNG, NLE1, LRRC59, MCM7, FABP5P7, HNRNPD,
NOC4L, TMEM109, CENPH, DCUN1D5, TACC3, AP2M1, PRPF19, NKX2-8, NASP, PSMD2, SRSF1, KIF4A, UBE2C, NEMP1, PCNA, UBE2T, DNMT1, ESPL1, SHMT2, NOLC1, MPRIP, TOE1, PCBP2, BUB1B, C1QBP,
HNRNPL, XRCC6, PPP2R5D, UTP4, LMNB2, RP11-15K19.2, TFDP1, TICRR, PIMREG, ZMYND19, TPD52L2, HNRNPC, CDK4, BATF3, UBE2SP2, LRRC20, CDC7, SF3A3, CIT, TRAIP, MPDU1, BIRC5, PLD6, POLA2, EME1,
SNRPB, PHB1, PTTG1, CAMK2N2, HNRNPA2B1, ARHGAP11A, NT5C, TLCD3A, SNRPC, NME1, MLLT1, GSK3A, CSTF2, GEMIN4, SYNCRIP, AAAS, RAN, CDKN3, MCTS2, RP11-529F4.1, COPS3, SPINDOC, DNTTIP1, FUBP3, MED22,
PARP2, POLD2, PAQR4, CALM3, MCM5, BASP1, PNP, UBE2S, PAICS, KIF11, KHDRBS1, RP4-800M22.1, FKBP4, MTA2, NUDT5, PITX1, PSMC3, BTF3, CCT5, UBA52P6, PARP1, PDSS1, GPRIN1, ILF3, PPIF,
HIRIP3, DDX21, ATP5F1B, FXR2, KPNB1, PSRC1, SENP3-EIF4A1, RPSA2, NSD2, EZH2, COTL1, TPM3, RBM17, PCBP1, RPL11, CTC-428G20.1, PPIH, PPP2CA, IQGAP3, ASF1B, RPS15P5, YWHAE, POC1A, MRPL16, LIG1,
PRRC2A, FANCA, URM1, TONSL, PLP2, CDC37, GMNN, NUDT21, DLGAP5, PKN3, H2AX, FAF1, KRTAP2-3, EXO1, RNPS1, CDCA4, SKA2, RALY, ATP1B3, OXCT2, CKAP5, TCF19, DLST, CDC42EP2, EMC8
